Organism: Macaca mulatta
Source: Gene Ontology annotations
Aspect: molecular function
Evidence codes: IBA biological aspect of ancestor; IEA electronic annotation

Genes annotated directly (2):
- RBM41 (RNA binding motif protein 41): enables, IBA
- RNPC3 (RNA binding region (RNP1, RRM) containing 3): enables, IBA

Genes annotated directly: enables, IEA (8):
- RBM24 (RNA binding motif protein 24)
- EP300 (E1A binding protein p300)
- RBPMS (RNA binding protein, mRNA processing factor)
- HNRNPL (heterogeneous nuclear ribonucleoprotein L)
- TARDBP (TAR DNA binding protein)
- SOX9 (SRY-box transcription factor 9)
- HNRNPA2B1 (heterogeneous nuclear ribonucleoprotein A2/B1)
- RBM20 (RNA binding motif protein 20)

Further genes annotated to more specific terms (1):
- ELAVL4 (ELAV like RNA binding protein 4)

GO term: pre-mRNA intronic binding
Binding to an intronic sequence of a pre-messenger RNA (pre-mRNA).
Identifier: GO:0097157
Synonyms: pre-messenger RNA intronic binding; pre-mRNA intron binding
Parent terms: is a pre-mRNA binding
Child terms with annotated genes: pre-mRNA intronic pyrimidine-rich binding (1)
